# Decreased Skeletal Muscle Glycogen Level MP:0010399

Organism: Mus musculus
Source: Enrichr library MGI Mammalian Phenotype Level 4 2024
Set type: genes associated with a phenotype
Resource: http://www.informatics.jax.org/

Genes (18):
- Lipe (lipase E, hormone sensitive type)
- Samd4 (sterile alpha motif domain containing 4)
- Adra1b (adrenergic receptor, alpha 1b)
- Acta1 (actin alpha 1, skeletal muscle)
- Gys1 (glycogen synthase 1, muscle)
- Prkag3 (protein kinase, AMP-activated, gamma 3 non-catalytic subunit)
- Irs2 (insulin receptor substrate 2)
- Gbe1 (1,4-alpha-glucan branching enzyme 1)
- Slc2a4 (solute carrier family 2 (facilitated glucose transporter), member 4)
- Cd36 (CD36 molecule)
- Ccr5 (C-C motif chemokine receptor 5)
- Ppp1r3a (protein phosphatase 1, regulatory subunit 3A)
- Rps6ka3 (ribosomal protein S6 kinase A3)
- Plin5 (perilipin 5)
- Ppp1r3c (protein phosphatase 1, regulatory subunit 3C)
- Twist2 (twist basic helix-loop-helix transcription factor 2)
- Prkab2 (protein kinase, AMP-activated, beta 2 non-catalytic subunit)
- Prkaa2 (protein kinase, AMP-activated, alpha 2 catalytic subunit)
